Relations of Homo sapiens ECSCR in curated interaction databases, through Pathway Commons

ECSCR interacts with COPS5 (IntAct/BioGRID) [PMID 21145461]; DUSP29 (BioGRID) [PMID 33961781]; GALNT10 (BioGRID) [PMID 33961781]; PCNA (IntAct) [PMID 26030842]; PSMA7 (IntAct/DIP/BioGRID) [PMID 19416853]; PTEN (IntAct/DIP/BioGRID) [PMID 21593423]; RAB4A (BioGRID) [PMID 33961781]; RABGAP1 (BioGRID) [PMID 33961781]; RABGAP1L (BioGRID) [PMID 33961781]; SOAT1 (BioGRID) [PMID 33961781]; TMEM205 (BioGRID) [PMID 33961781]; VMA21 (BioGRID) [PMID 33961781]; ZDHHC6 (BioGRID) [PMID 33961781].